Organism: Homo sapiens
Source: Harmonizome dataset GO Biological Process Annotations 2025
Set type: biological process
Association: gene-biological process associations from curated gene annotations
Measurement: association by literature curation

Genes (2):
LBP, SCARB1

Gene set: lipopolysaccharide transport
The directed movement of lipopolysaccharides into, out of or within a cell, or between cells, by means of some agent such as a transporter or pore. A lipopolysaccharide is any of a group of related, structurally complex components of the outer membrane of Gram-negative bacteria. Lipopolysaccharides consist three covalently linked regions, lipid A, core oligosaccharide, and an O side chain. Lipid A is responsible for the toxicity of the lipopolysaccharide. (Gene Ontology, GO_0015920)
Link: http://amigo.geneontology.org/amigo/term/GO:0015920
